microRNA set: ciliary membrane (GO:0060170)
Species: Homo sapiens
Database: miEAA, GO Annotations indirect mature

microRNAs (672):
hsa-let-7a-2-3p, hsa-let-7b-5p, hsa-let-7c-3p, hsa-let-7g-3p, hsa-miR-103a-2-5p, hsa-miR-106a-3p, hsa-miR-106a-5p, hsa-miR-106b-5p, hsa-miR-10a-5p, hsa-miR-10b-5p, hsa-miR-1206, hsa-miR-1207-5p, hsa-miR-1208, hsa-miR-122-5p, hsa-miR-1224-3p, hsa-miR-1227-3p, hsa-miR-1229-5p, hsa-miR-1234-3p, hsa-miR-1236-3p, hsa-miR-1237-3p, hsa-miR-124-3p, hsa-miR-1245b-3p, hsa-miR-1248, hsa-miR-1249-3p, hsa-miR-1249-5p,
hsa-miR-125a-3p, hsa-miR-125b-5p, hsa-miR-126-5p, hsa-miR-1264, hsa-miR-1266-3p, hsa-miR-127-5p, hsa-miR-1273h-5p, hsa-miR-1277-5p, hsa-miR-128-1-5p, hsa-miR-128-2-5p, hsa-miR-128-3p, hsa-miR-1285-3p, hsa-miR-129-5p, hsa-miR-1296-5p, hsa-miR-1301-3p, hsa-miR-1304-3p, hsa-miR-1306-5p, hsa-miR-1307-3p, hsa-miR-130a-3p, hsa-miR-130b-3p, hsa-miR-130b-5p, hsa-miR-132-3p, hsa-miR-1321, hsa-miR-1324, hsa-miR-134-5p,
hsa-miR-1343-5p, hsa-miR-138-1-3p, hsa-miR-138-2-3p, hsa-miR-140-3p, hsa-miR-140-5p, hsa-miR-142-5p, hsa-miR-143-5p, hsa-miR-1468-3p, hsa-miR-146a-5p, hsa-miR-146b-5p, hsa-miR-1470, hsa-miR-149-3p, hsa-miR-150-5p, hsa-miR-153-3p, hsa-miR-153-5p, hsa-miR-155-5p, hsa-miR-15a-5p, hsa-miR-15b-5p, hsa-miR-16-1-3p, hsa-miR-16-5p, hsa-miR-17-5p, hsa-miR-181a-5p, hsa-miR-181b-5p, hsa-miR-181c-5p, hsa-miR-181d-5p,
hsa-miR-1827, hsa-miR-183-3p, hsa-miR-185-5p, hsa-miR-186-3p, hsa-miR-186-5p, hsa-miR-188-5p, hsa-miR-1909-3p, hsa-miR-190a-3p, hsa-miR-1910-3p, hsa-miR-1914-3p, hsa-miR-1914-5p, hsa-miR-1915-3p, hsa-miR-192-5p, hsa-miR-195-5p, hsa-miR-197-3p, hsa-miR-197-5p, hsa-miR-1976, hsa-miR-200a-5p, hsa-miR-200b-3p, hsa-miR-200b-5p, hsa-miR-200c-3p, hsa-miR-203a-3p, hsa-miR-203b-3p, hsa-miR-203b-5p, hsa-miR-204-3p,
hsa-miR-204-5p, hsa-miR-20a-3p, hsa-miR-20a-5p, hsa-miR-20b-5p, hsa-miR-21-5p, hsa-miR-211-5p, hsa-miR-2116-3p, hsa-miR-212-3p, hsa-miR-215-5p, hsa-miR-216a-3p, hsa-miR-216b-5p, hsa-miR-217-5p, hsa-miR-218-5p, hsa-miR-223-3p, hsa-miR-223-5p, hsa-miR-2277-3p, hsa-miR-2278, hsa-miR-2355-5p, hsa-miR-23a-3p, hsa-miR-24-1-5p, hsa-miR-24-2-5p, hsa-miR-25-3p, hsa-miR-26b-5p, hsa-miR-28-3p, hsa-miR-296-3p,
hsa-miR-297, hsa-miR-299-3p, hsa-miR-301a-3p, hsa-miR-301b-3p, hsa-miR-302a-3p, hsa-miR-302a-5p, hsa-miR-302b-3p, hsa-miR-302c-3p, hsa-miR-302d-3p, hsa-miR-302e, hsa-miR-30b-3p, hsa-miR-30c-1-3p, hsa-miR-30c-2-3p, hsa-miR-3118, hsa-miR-3121-3p, hsa-miR-3121-5p, hsa-miR-3124-3p, hsa-miR-3126-5p, hsa-miR-3127-3p, hsa-miR-3132, hsa-miR-3135b, hsa-miR-3143, hsa-miR-3149, hsa-miR-3150a-3p, hsa-miR-3155a,
hsa-miR-3155b, hsa-miR-3160-3p, hsa-miR-3162-5p, hsa-miR-3163, hsa-miR-3173-3p, hsa-miR-3174, hsa-miR-3175, hsa-miR-3177-5p, hsa-miR-3184-3p, hsa-miR-3184-5p, hsa-miR-3185, hsa-miR-3187-5p, hsa-miR-3190-5p, hsa-miR-3192-5p, hsa-miR-32-3p, hsa-miR-324-5p, hsa-miR-326, hsa-miR-328-5p, hsa-miR-329-3p, hsa-miR-330-3p, hsa-miR-331-3p, hsa-miR-335-5p, hsa-miR-338-3p, hsa-miR-339-5p, hsa-miR-340-3p,
hsa-miR-340-5p, hsa-miR-34a-5p, hsa-miR-34c-5p, hsa-miR-3606-3p, hsa-miR-3609, hsa-miR-3612, hsa-miR-3613-3p, hsa-miR-3617-5p, hsa-miR-3618, hsa-miR-362-3p, hsa-miR-3620-3p, hsa-miR-3646, hsa-miR-3652, hsa-miR-3659, hsa-miR-3662, hsa-miR-3663-3p, hsa-miR-3663-5p, hsa-miR-3666, hsa-miR-3667-3p, hsa-miR-3679-3p, hsa-miR-3681-3p, hsa-miR-3688-5p, hsa-miR-3689a-3p, hsa-miR-3689b-3p, hsa-miR-3689c,
hsa-miR-369-3p, hsa-miR-3692-5p, hsa-miR-371a-5p, hsa-miR-371b-3p, hsa-miR-371b-5p, hsa-miR-372-3p, hsa-miR-372-5p, hsa-miR-373-3p, hsa-miR-373-5p, hsa-miR-374a-5p, hsa-miR-374b-5p, hsa-miR-375-3p, hsa-miR-376c-3p, hsa-miR-377-3p, hsa-miR-380-5p, hsa-miR-382-5p, hsa-miR-383-3p, hsa-miR-3908, hsa-miR-3914, hsa-miR-3918, hsa-miR-3922-5p, hsa-miR-3924, hsa-miR-3926, hsa-miR-3929, hsa-miR-3934-5p,
hsa-miR-3941, hsa-miR-3942-3p, hsa-miR-410-3p, hsa-miR-412-3p, hsa-miR-421, hsa-miR-423-5p, hsa-miR-424-5p, hsa-miR-4252, hsa-miR-4262, hsa-miR-4269, hsa-miR-4270, hsa-miR-4274, hsa-miR-4278, hsa-miR-4279, hsa-miR-4286, hsa-miR-4287, hsa-miR-429, hsa-miR-4292, hsa-miR-4295, hsa-miR-4300, hsa-miR-4306, hsa-miR-4314, hsa-miR-432-5p, hsa-miR-433-3p, hsa-miR-4421,
hsa-miR-4422, hsa-miR-4423-5p, hsa-miR-4427, hsa-miR-4430, hsa-miR-4433a-3p, hsa-miR-4433a-5p, hsa-miR-4433b-3p, hsa-miR-4433b-5p, hsa-miR-4435, hsa-miR-4441, hsa-miR-4443, hsa-miR-4446-5p, hsa-miR-4452, hsa-miR-4460, hsa-miR-4462, hsa-miR-4464, hsa-miR-4467, hsa-miR-4469, hsa-miR-4478, hsa-miR-4480, hsa-miR-4481, hsa-miR-4487, hsa-miR-4490, hsa-miR-4491, hsa-miR-4493,
hsa-miR-4494, hsa-miR-449a, hsa-miR-449b-3p, hsa-miR-449b-5p, hsa-miR-4502, hsa-miR-450b-3p, hsa-miR-4510, hsa-miR-4512, hsa-miR-4519, hsa-miR-451a, hsa-miR-4524a-3p, hsa-miR-4524a-5p, hsa-miR-4524b-5p, hsa-miR-4530, hsa-miR-4535, hsa-miR-4537, hsa-miR-454-3p, hsa-miR-455-3p, hsa-miR-4634, hsa-miR-4638-5p, hsa-miR-4640-5p, hsa-miR-4643, hsa-miR-4644, hsa-miR-4646-3p, hsa-miR-4646-5p,
hsa-miR-4649-3p, hsa-miR-4657, hsa-miR-4658, hsa-miR-466, hsa-miR-4662a-3p, hsa-miR-4663, hsa-miR-4667-3p, hsa-miR-4667-5p, hsa-miR-4672, hsa-miR-4680-3p, hsa-miR-4680-5p, hsa-miR-4684-5p, hsa-miR-4685-3p, hsa-miR-4685-5p, hsa-miR-4688, hsa-miR-4690-3p, hsa-miR-4691-3p, hsa-miR-4691-5p, hsa-miR-4697-3p, hsa-miR-4698, hsa-miR-4700-5p, hsa-miR-4704-3p, hsa-miR-4704-5p, hsa-miR-4709-3p, hsa-miR-4713-3p,
hsa-miR-4713-5p, hsa-miR-4716-3p, hsa-miR-4719, hsa-miR-4722-3p, hsa-miR-4722-5p, hsa-miR-4723-5p, hsa-miR-4724-5p, hsa-miR-4726-3p, hsa-miR-4726-5p, hsa-miR-4727-3p, hsa-miR-4728-5p, hsa-miR-4731-5p, hsa-miR-4739, hsa-miR-4742-3p, hsa-miR-4742-5p, hsa-miR-4743-5p, hsa-miR-4745-5p, hsa-miR-4748, hsa-miR-4753-3p, hsa-miR-4753-5p, hsa-miR-4754, hsa-miR-4755-5p, hsa-miR-4756-3p, hsa-miR-4756-5p, hsa-miR-4757-5p,
hsa-miR-4761-3p, hsa-miR-4763-3p, hsa-miR-4768-3p, hsa-miR-4768-5p, hsa-miR-4775, hsa-miR-4776-5p, hsa-miR-4778-3p, hsa-miR-4779, hsa-miR-4780, hsa-miR-4786-5p, hsa-miR-4787-5p, hsa-miR-4789-3p, hsa-miR-4789-5p, hsa-miR-4793-3p, hsa-miR-4795-3p, hsa-miR-4796-3p, hsa-miR-484, hsa-miR-485-5p, hsa-miR-486-3p, hsa-miR-486-5p, hsa-miR-493-5p, hsa-miR-495-3p, hsa-miR-497-5p, hsa-miR-499b-5p, hsa-miR-5000-5p,
hsa-miR-5002-3p, hsa-miR-5006-3p, hsa-miR-5007-3p, hsa-miR-500b-3p, hsa-miR-5011-3p, hsa-miR-5011-5p, hsa-miR-503-5p, hsa-miR-504-3p, hsa-miR-504-5p, hsa-miR-508-5p, hsa-miR-5088-3p, hsa-miR-5100, hsa-miR-511-3p, hsa-miR-513a-3p, hsa-miR-513c-3p, hsa-miR-513c-5p, hsa-miR-514b-5p, hsa-miR-5186, hsa-miR-5187-3p, hsa-miR-5189-5p, hsa-miR-5192, hsa-miR-5194, hsa-miR-519a-3p, hsa-miR-519b-3p, hsa-miR-519c-3p,
hsa-miR-519d-3p, hsa-miR-520a-3p, hsa-miR-520b-3p, hsa-miR-520c-3p, hsa-miR-520d-3p, hsa-miR-520e-3p, hsa-miR-520g-3p, hsa-miR-520h, hsa-miR-526b-3p, hsa-miR-526b-5p, hsa-miR-532-3p, hsa-miR-543, hsa-miR-545-3p, hsa-miR-548a-5p, hsa-miR-548ab, hsa-miR-548ac, hsa-miR-548ad-5p, hsa-miR-548ae-3p, hsa-miR-548ae-5p, hsa-miR-548ah-3p, hsa-miR-548ah-5p, hsa-miR-548aj-3p, hsa-miR-548aj-5p, hsa-miR-548ak, hsa-miR-548am-3p,
hsa-miR-548am-5p, hsa-miR-548ao-5p, hsa-miR-548ap-5p, hsa-miR-548aq-3p, hsa-miR-548aq-5p, hsa-miR-548ar-5p, hsa-miR-548as-3p, hsa-miR-548as-5p, hsa-miR-548at-5p, hsa-miR-548au-3p, hsa-miR-548au-5p, hsa-miR-548av-5p, hsa-miR-548ax, hsa-miR-548ay-5p, hsa-miR-548az-5p, hsa-miR-548b-5p, hsa-miR-548bb-3p, hsa-miR-548bb-5p, hsa-miR-548c-3p, hsa-miR-548c-5p, hsa-miR-548d-3p, hsa-miR-548d-5p, hsa-miR-548f-5p, hsa-miR-548g-5p, hsa-miR-548h-3p,
hsa-miR-548h-5p, hsa-miR-548i, hsa-miR-548j-3p, hsa-miR-548j-5p, hsa-miR-548k, hsa-miR-548o-5p, hsa-miR-548p, hsa-miR-548s, hsa-miR-548t-5p, hsa-miR-548w, hsa-miR-548x-3p, hsa-miR-548x-5p, hsa-miR-548y, hsa-miR-548z, hsa-miR-552-3p, hsa-miR-558, hsa-miR-5580-3p, hsa-miR-5582-3p, hsa-miR-5585-5p, hsa-miR-5589-5p, hsa-miR-559, hsa-miR-5590-3p, hsa-miR-5591-5p, hsa-miR-561-3p, hsa-miR-561-5p,
hsa-miR-563, hsa-miR-567, hsa-miR-568, hsa-miR-5685, hsa-miR-5688, hsa-miR-5692a, hsa-miR-5692b, hsa-miR-5692c, hsa-miR-5693, hsa-miR-5698, hsa-miR-5699-3p, hsa-miR-570-3p, hsa-miR-574-5p, hsa-miR-589-3p, hsa-miR-589-5p, hsa-miR-593-3p, hsa-miR-593-5p, hsa-miR-603, hsa-miR-605-5p, hsa-miR-606, hsa-miR-6085, hsa-miR-6090, hsa-miR-612, hsa-miR-6127, hsa-miR-6129,
hsa-miR-6130, hsa-miR-6132, hsa-miR-6133, hsa-miR-6134, hsa-miR-615-3p, hsa-miR-616-5p, hsa-miR-619-5p, hsa-miR-623, hsa-miR-627-3p, hsa-miR-638, hsa-miR-641, hsa-miR-646, hsa-miR-6499-3p, hsa-miR-650, hsa-miR-6501-5p, hsa-miR-6506-5p, hsa-miR-6507-5p, hsa-miR-6508-3p, hsa-miR-6508-5p, hsa-miR-6511a-5p, hsa-miR-6512-3p, hsa-miR-6515-3p, hsa-miR-6515-5p, hsa-miR-6516-3p, hsa-miR-6516-5p,
hsa-miR-652-3p, hsa-miR-656-3p, hsa-miR-661, hsa-miR-665, hsa-miR-6715a-3p, hsa-miR-6715b-5p, hsa-miR-6718-5p, hsa-miR-6720-5p, hsa-miR-6721-5p, hsa-miR-6722-3p, hsa-miR-6726-5p, hsa-miR-6727-3p, hsa-miR-6729-3p, hsa-miR-6730-3p, hsa-miR-6731-5p, hsa-miR-6732-3p, hsa-miR-6734-3p, hsa-miR-6734-5p, hsa-miR-6738-5p, hsa-miR-6743-5p, hsa-miR-6744-3p, hsa-miR-6747-3p, hsa-miR-6749-3p, hsa-miR-6749-5p, hsa-miR-6754-5p,
hsa-miR-6756-3p, hsa-miR-676-5p, hsa-miR-6760-3p, hsa-miR-6760-5p, hsa-miR-6762-5p, hsa-miR-6763-5p, hsa-miR-6764-5p, hsa-miR-6768-5p, hsa-miR-6770-3p, hsa-miR-6770-5p, hsa-miR-6777-3p, hsa-miR-6779-5p, hsa-miR-6780a-5p, hsa-miR-6780b-3p, hsa-miR-6781-5p, hsa-miR-6785-5p, hsa-miR-6788-5p, hsa-miR-6789-5p, hsa-miR-6790-5p, hsa-miR-6791-5p, hsa-miR-6792-3p, hsa-miR-6794-5p, hsa-miR-6797-5p, hsa-miR-6798-5p, hsa-miR-6799-5p,
hsa-miR-6807-3p, hsa-miR-6807-5p, hsa-miR-6808-5p, hsa-miR-6809-3p, hsa-miR-6812-3p, hsa-miR-6813-5p, hsa-miR-6817-3p, hsa-miR-6818-3p, hsa-miR-6820-5p, hsa-miR-6824-5p, hsa-miR-6825-5p, hsa-miR-6827-3p, hsa-miR-6827-5p, hsa-miR-6830-5p, hsa-miR-6833-3p, hsa-miR-6836-5p, hsa-miR-6837-5p, hsa-miR-6838-5p, hsa-miR-6840-3p, hsa-miR-6843-3p, hsa-miR-6845-5p, hsa-miR-6847-3p, hsa-miR-6848-3p, hsa-miR-6849-3p, hsa-miR-6854-5p,
hsa-miR-6860, hsa-miR-6861-5p, hsa-miR-6866-3p, hsa-miR-6867-5p, hsa-miR-6868-3p, hsa-miR-6870-5p, hsa-miR-6871-5p, hsa-miR-6873-3p, hsa-miR-6873-5p, hsa-miR-6875-3p, hsa-miR-6875-5p, hsa-miR-6878-3p, hsa-miR-6878-5p, hsa-miR-6883-5p, hsa-miR-6884-5p, hsa-miR-6885-5p, hsa-miR-6889-3p, hsa-miR-6891-5p, hsa-miR-6893-5p, hsa-miR-6895-3p, hsa-miR-6895-5p, hsa-miR-7-5p, hsa-miR-7106-5p, hsa-miR-7107-5p, hsa-miR-711,
hsa-miR-7110-3p, hsa-miR-7111-5p, hsa-miR-7151-3p, hsa-miR-7153-5p, hsa-miR-7154-5p, hsa-miR-7158-3p, hsa-miR-7160-5p, hsa-miR-744-3p, hsa-miR-744-5p, hsa-miR-758-5p, hsa-miR-765, hsa-miR-766-3p, hsa-miR-767-5p, hsa-miR-769-3p, hsa-miR-769-5p, hsa-miR-7703, hsa-miR-7849-3p, hsa-miR-7850-5p, hsa-miR-7854-3p, hsa-miR-7977, hsa-miR-8054, hsa-miR-8063, hsa-miR-8065, hsa-miR-8067, hsa-miR-8068,
hsa-miR-8069, hsa-miR-8084, hsa-miR-8085, hsa-miR-8089, hsa-miR-8485, hsa-miR-873-5p, hsa-miR-877-3p, hsa-miR-877-5p, hsa-miR-887-5p, hsa-miR-888-3p, hsa-miR-891a-3p, hsa-miR-892c-5p, hsa-miR-9-5p, hsa-miR-920, hsa-miR-921, hsa-miR-93-5p, hsa-miR-934, hsa-miR-939-3p, hsa-miR-939-5p, hsa-miR-940, hsa-miR-942-5p, hsa-miR-944
